# Acute infectious pneumonia

Organism: Homo sapiens
Source: Human Phenotype Ontology gene annotations

Acute inflammation of the lung due to an infection.

Genes with this phenotype in their diseases (6):
- SCNN1A (sodium channel epithelial 1 subunit alpha): Idiopathic bronchiectasis (ORPHA:60033, occasional)
- CFTR (CF transmembrane conductance regulator): Idiopathic bronchiectasis (ORPHA:60033, occasional)
- CSF2RB (colony stimulating factor 2 receptor subunit beta): Hereditary pulmonary alveolar proteinosis (ORPHA:264675, occasional)
- SCNN1B (sodium channel epithelial 1 subunit beta): Idiopathic bronchiectasis (ORPHA:60033, occasional)
- SCNN1G (sodium channel epithelial 1 subunit gamma): Idiopathic bronchiectasis (ORPHA:60033, occasional)
- CSF2RA (colony stimulating factor 2 receptor subunit alpha): Hereditary pulmonary alveolar proteinosis (ORPHA:264675, occasional)

Identifier: HP:0011949
Parent terms: is a Pneumonia
